Organism: Homo sapiens
Source: KEA3, GTEx.coexp library
Content: genes co-expressed with the kinase across GTEx samples

Co-expressed genes (300):
DLX5, SDC1, ABCA12, IGFL2, CASP14, GLTP, SOX21, DSG1, ADGRF2P, ZBTB7B, OVOL1-AS1, PNPLA1, DEGS1, DLX3, TUFT1, AADACL2, TP63, LCE4A, AHNAK2, KLK8, IL20RB, LCE6A, C19orf33, TMEM86A, CARD18,
LRIT2, SERPINB12, SPTLC3, FLG2, CYP4F22, CALML5, WNT7B, IL36B, CLTB, RHBDL2, PKP3, MLANA, C5orf46, SLURP1, SYT8, LINC02247, DGCR2, FGFR3, JUP, LYPD5, EVPL, SPPL3, NKPD1, KRT10, SDR9C7,
LIPM, UNC93A, LCE2B, SLC46A2, CLDN1, POU3F1, KRT1, TMPRSS13, SERPINB8, PLA2G2F, VAV3, SRD5A1, RORA, GM2A, TMEM154, TMEM79, CCDC12, SACK1G, RAB25, LCE2C, ASCL2, SLC35F2, RDH12, KDF1, IDE,
GJB4, LYPD3, SERPINB7, DMKN, KLRF2, BICD2, IL36R, LGALS7, DNASE1L2, TMEM254, NCCRP1, NECTIN1, PPP1R13L, LIPK, HOPX, IFFO2, TLCD3A, SH3GLB2, LAMB4, TRIM35, CASZ1, HRAS, GSDMA, LCE2A, NLRP10,
LAD1, MYCL, SPTSSB, COL17A1, KCNK7, SACK1C, DSP, PKP1, LGALSL, IPPK, TNS4, KLK5, EPHX3, TMEM134, ARHGEF5, PERP, HR, TCHP, RNF227, KRTDAP, XKRX, ADAT3, RAB38, KLK11, EPHB3,
TFAP2A, ASPRV1, THEM5, IL38, SDR42E1, STARD5, GGT6, ACAD9, LCE1A, ANXA9, GAL3ST4, EDDM13, CDHR1, FBXO27, LYSMD4, REEP4, CLEC2A, IL37, LINC01527, IL20RA, POF1B, CWH43, ENSA, RPS6KB2, SDR16C5,
LINC00640, LINC02560, TYR, ESRP1, SULT2B1, ZNF385A, LAMTOR4, CCDC120, EPHB6, KRT77, LCE2D, RHOV, DEGS2, MLIP-IT1, GPR87, SLC39A2, SGPL1, WFDC5, TINCR, ZBTB22, SMAD5-AS1, LINC01805, BLMH, CTNNBIP1, HNRNPA1P33,
NIPAL1, STK24, PGLYRP4, FGF22, LCE1F, INAVA, PLA2G4E, BNIPL, VANGL2, SP6, IL36RN, ANKRD35, PLA2G4F, RAB40C, LCE1B, ARHGEF19, KRT23, CENPP, TRPM1, DSC3, CARD14, ALOXE3, ALOX12B, LINC01550, KLC3,
GJB3, CD1A, ETV3, CELSR2, IL18, AATBC, WNT3, TET3, IGFL3, SACK1B, TNFRSF18, IRF6, MARK2, TREX2, ABHD12B, ACVR1B, INKA1, DAPL1, C6orf15, HOXC13-AS, LORICRIN, NIPAL4, PLEKHN1, CPA4, BCL11A,
ADGRF4, NDFIP2, TGM5, SERPINA12, TRIM62, SLC27A4, KRT14, TSLIG3C, RDH13, LRSAM1, KRT80, POU2F3, ARF5, RIN1, KPLCE, FOXN1, RAPGEFL1, TMEM45A, PSAPL1, TRIM29, TFAP2C, CD207, ATP6V1C2, UGT3A2, KLF5,
CBLC, GJB5, LYPD6B, GRHL2, LINC00681, BAIAP2, CDSN, FLG, EXPH5, EFNA3, ZNF750, CAMSAP3, BPIFC, ELOVL1, SERPINB5, CCL27, PGLYRP3, RARG, ACER1, BCL11B, LY6G6C, SLC6A9, C2CD4D, KPRP, RALBP1,
KLK7, DSC1, ELOVL4, FAM110A, HS3ST6, GATA3, LCE5A, DLK2, EML2, PARD6G, PSMG3, XCR1, EFNA4, CERS3, RNF39, CAPNS2, ALDH3B2, SLC61A1, MCUR1, NECTIN4, GAN, SBSN, LCE1C, IL17RE, WNT4

Kinase: ADCK2 (aarF domain containing kinase 2)
